# hereditary spastic paraplegia 84

Organism: Xenopus tropicalis
Source: Alliance of Genome Resources disease annotations
Evidence codes: IEA electronic annotation

A hereditary spastic paraplegia characterized by onset in the first 2 decades of life of slowly progressive walking difficulties due to lower limb weakness, stiffness, and spasticity that has material basis in homozygous or compound heterozygous mutation in the PI4KA gene on chromosome 22q11.21.

Associated genes (1):
- pi4ka (phosphatidylinositol 4-kinase, catalytic, alpha): implicated via orthology, IEA based on PI4KA (Hsa)

Identifier: DOID:0112347
Synonyms: spastic paraplegia 84 autosomal recessive; SPG84
Parent terms: is a autosomal recessive disease; is a hereditary spastic paraplegia
